Organism: Escherichia coli K-12
Source: Gene Ontology annotations
Aspect: biological process
Evidence codes: IDA direct assay; IMP mutant phenotype; ISS sequence or structural similarity

Genes annotated directly (2):
- ftp (FAD:protein FMN transferase): involved in, IDA PMID:26626129
- sdhE (FAD assembly factor): acts upstream of or within, IDA PMID:26644464; IMP PMID:28615448; ISS PMID:24070374

GO term: protein flavinylation
The addition of a flavin group to a protein amino acid.
Identifier: GO:0017013
Synonyms: protein amino acid flavinylation
Parent terms: is a protein modification process
